# PRDM10 (PR/SET domain 10)

Organism: Homo sapiens
Source: DoRothEA, low-confidence levels D and E
Confidence scale: A (highest, curated) to E (lowest, predicted from motifs or co-expression)

Confidence E, positive mode of regulation (221):
AASDH, ACIN1, ANKRD26, ARID2, ATF7, ATRX, B4GALT4, BBS1, BBS9, BIRC2, BPTF, BRD10, BRD8, BUB3, CAND1, CARNMT1, CASP10, CCAR1, CCDC93, CDK13, CDK5RAP2, CDKN2A, CELF1, CEP128, CEP152,
CEP78, CEPT1, CMTR2, CNOT2, CNOT6, COG5, COG6, COG7, CPLANE1, CPSF6, CRLF3, CSNK1G3, CTCF, DCAF12, DDX39B, DENND1B, DIP2A, DNAJC16, DNAJC9, DNMT1, DTWD2, EIF4G3, ELK4, EMSY, ENTPD4,
ERAP1, ERCC6, ERMP1, EXOC6B, FAABTP, FAM151B, FAR1, FIRRM, FKBP3, FNBP4, FOXJ3, FUBP1, GDAP2, GGCX, GOLGA2, GSTCD, H1-10, HDAC1, HMBOX1, HMGXB4, HP1BP3, HSD17B7, HUS1, INCENP, INTS13,
INTS2, INTS7, INTS8, IST1, ITSN2, KDM2A, KDM4C, KLF8, LCOR, LCORL, LYST, MALT1, MAPK8, MARCHF5, MARCHF7, MCM8, MCM9, MCU, MED12, MEMO1, METAP1, MMS22L, MORC3, MRPL10, MRPS5,
MSL3, MSRB1, MTG1, MTMR4, NAA16, NAA35, NCOR1, NFYA, NGLY1, NIN, NIPBL, NPEPPS, NR2C2, NSD2, NSD3, NUFIP2, NUMB, NUP58, ORC2, OSBPL2, PAG1, PANK3, PANK4, PAPOLA, PAXBP1,
PAXIP1, PBRM1, PCNT, PDS5A, PDXDC1, PHF3, PHF6, PI4K2B, PIBF1, PLEKHA8, PNISR, POLR3E, PPP2R2A, PPP4R3A, PPP6R3, PRDM15, PRR14L, PRRC1, PUM1, PUS7L, QSER1, RABIF, RAD18, RAF1, RALGAPA1,
RALGPS1, RASA2, RBL1, RBM41, RNF111, RNF213, RSRC2, SASS6, SETD5, SFXN1, SKIC3, SLC10A7, SLC22A15, SLC25A40, SLC35E2B, SLC60A2, SLTM, SMARCAD1, SMCHD1, SMG1, SP1, SPICE1, SPOPL, STAM2, STRIP1,
STRN, STX17, SUDS3, SUGP2, TAF4, TARDBP, TBC1D10B, TBC1D32, TENT4A, THADA, THOC1, THOC2, TIAL1, TIMELESS, TMEM131, TOPBP1, TP53BP1, TRRAP, TTC13, TTLL4, TTLL5, TUBGCP4, TUT4, TUT7, UBA6,
USP24, USP28, USP33, USP48, VPS53, VPS8, WAC, WRNIP1, XPO7, XYLB, ZBED6, ZBTB40, ZC3H11A, ZC3H14, ZCCHC14, ZGRF1, ZNF207, ZNF236, ZNF318, ZNF445, ZNG1E
